TREM1
Homo sapiens, miEAA, miRTarBase mature

microRNAs (15):
hsa-miR-204-3p hsa-miR-3192-5p hsa-miR-3692-3p hsa-miR-3925-3p hsa-miR-421 hsa-miR-4314 hsa-miR-4646-5p hsa-miR-505-3p hsa-miR-619-5p hsa-miR-627-3p hsa-miR-6506-5p hsa-miR-676-5p hsa-miR-6832-3p hsa-miR-7159-5p hsa-miR-766-3p
